Organism: Homo sapiens
Source: Harmonizome dataset HuGE Navigator Gene-Phenotype Associations
Set type: phenotype
Association: gene-phenotype associations by automated GWAS curation
Measurement: genetic association by text-mining

Genes (41):
ACE, AGT, AGTR1, C1GALT1, C4A, CD28, CTLA4, CXCL8, F2, F5, HLA-A, HLA-B, HLA-DQA1, HLA-DRB1, ICAM1, IFNG, IL18, IL1B, IL1RN, IL6, IL6R, IL6ST, ITGB2, MBL2, MEFV,
MIF, MTHFR, NOS2, NOS3, NPHS2, PAX2, PON1, PTPN22, SCGB1A1, SELE, SELP, TGFB1, TLR2, TLR4, TNF, VEGFA

Gene set: Purpura, Schoenlein-Henoch
